ZNF850 (zinc finger protein 850)
Homo sapiens, ChEA3 tissue library, colon

Content: genes co-expressed with the factor in samples of this tissue

Co-expressed genes (300):
SLC35E3, RP11-307A17.2, WDR31, ZNF793, TMEM192, ZBTB8B, ZNF26, ZNF527, SAG, RPS6KA5, ZNF506, ZNF383, MYLK3, ZNF426, CA5A, ZBTB8A, HELB, PGBD4, ZNF8, FAM221A, WDPCP, ZNF554, ZNF382, AC110926.4, SHISA9,
FAM228B, CCDC122, ATXN3, ZNF347, MTO1, ZNF665, NPFFR1, TRIM72, TMEM212, ADAMTSL3, GABPB2, KIAA1328, ZNF891, ZNF726, HNRNPA1P54, ZNF766, USP8, ASB3, TSPAN10, CFAP97D1, FTO, SLC36A2, LRRC57, SSTR2, CFAP74,
CRX, SLC27A5, XPNPEP3, ZNF445, METTL21A, CEACAM22P, RP11-586D19.1, CNKSR3, INTU, AGO3, NEDD4, ZNF713, P2RX5-TAX1BP3, WTIP, TTC7B, KYNU, ZSCAN30, TRIM73, C5AR2, C15orf40, TMEM45A, CTD-2521M24.4, FAM227A, KCNJ6, RP11-169L17.3,
CLN5, C2orf81, AS3MT, RNF115, MAB21L3, CCDC125, KCNB1, MLANA, CYP4F8, TCF23, ODF2L, ZNF765, NANOG, YIPF4, KCNG4, ZNF562, HTN1, DENND2C, RP11-624J6.2, TAF8, GRAMD4P3, FAM241A, CTC-539A10.7, CYB5R5, KLRD1,
FRK, ZNF70, CYP3A43, OLA1P3, GEMIN6, ASTN2, HNRNPA1P40, PKD1L2, AL354828.1, MORC4, SVOP, MORN3, MTRFR, CACNA1A, FAM153CP, ZNF66, LYRM4, TMEM116, MCF2L2, DNAL1, ZNF431, HTN3, AP1M1, RP5-1000K24.2, ZNF791,
SCAND2P, RPAP2, FRRS1L, ACBD7, KIF6, RAD51D, SCD5, YWHAQP5, FLG2, CHST12, OPA3, RILPL1, ORC4, LIN28A, PCDHGA6, CACNG8, CCDC90B, MPV17L, SCAI, RP11-570L14.1, ADAM32, LRCH3, MIPOL1, NKAP, CYSLTR1,
KIR3DX1, SFXN2, ARL10, NME7, KIAA2012, CYP1A2, ZNF419, ZNF101, STAC2, SEC14L6, ZNF774, CSPG4P12, ADGRD2, C12orf76, CIMIP5, TRMT9B, DMC1, AC111200.2, DNAAF1, RP11-77H9.1, SLC19A4P, STK33, AC005176.2, HINFP, C8orf34,
CFAP251, ZNF670-ZNF695, GALR1, AP4S1, CCDC144A, RP4-701O16.5, ZFP14, SLC4A8, RHD, FUT8, RIPPLY3, ORAI2, EYS, ZNF490, TERB1, ZBTB25, CFAP54, KPNA5, PLA2G2C, KCNA7, GOLGA6L22, LYRM7, LDHAL6CP, CA5B, SFT2D2,
ZNF843, DRC8, AL023806.1, IGHVII-30-43, RILPL2, PCDHA9, SMAD2, OR7D2, ATP6V0A2, ZNF716, FBXO48, SLC7A14, AC017081.1, AC017081.3, RP11-231P20.2, RP11-124D2.7, PCDHA4, CATSPERG, PAAF1, FGF13, ZNF788P, RNF222, ATP9B, PLEKHD1, PCSK5,
TRUB2, SCLY, GPR82, SLC26A8, IRGQ, ZNF667, GPALPP1, PRND, TCTN1, SOD2, TNFRSF9, ZDHHC15, TMEM78, NIFKP4, ZNF583, LCLAT1, RP1-34L19.1, AC109486.1, FAM74A4, TOGARAM2, PCDH11Y, NRDE2, ZKSCAN3, ZNF557, ZNF99,
GTF2IP11, ZNF470, CFAP221, MAS1, PXMP4, TCEANC2, CYP27C1, SRD5A1, CA6, GFOD2, RP11-153I24.5, PCDHGA8, LAMB4, C2orf92, CFAP92, UNC80, ZFP82, CCDC30, CFAP107, ZNF283, SLC4A5, HEMK1, RP11-536C10.3, RBM22P2, RNFT2,
RP11-74M13.4, ZNF225, HAP1, TYW5, AF111168.1, DNAJC10, CCDC27, ZNF675, AACS, CFLAR, YAF2, XRCC2, RP11-111M22.2, ZNF268, DNTTIP2, RP11-58E21.1, BEND2, PARP15, POU5F2, XKR4, CCL16, CCDC38, OPRM1, PLEKHA5, RP1L1
